Relations of Homo sapiens TMCO4 in curated interaction databases, through Pathway Commons

TMCO4 interacts with FLT1 (IntAct) [PMID 23063127]; HNRNPL (BioGRID) [PMID 28611215]; KPTN (IntAct/BioGRID) [PMID 26186194, 28514442, 33961781]; RAB18 (BioGRID) [PMID 37774976]; RNF123 (BioGRID) [PMID 29676528]; VPS29 (IntAct/BioGRID) [PMID 32296183].